pneumoconiosis
Xenopus laevis, Alliance of Genome Resources disease annotations

An interstitial lung disease that is caused by the inhalation of dust.

Identifier: DOID:10316
Synonyms: pneumoconioses
Parent terms: is a interstitial lung disease; is a Lung Injury; is a Occupational Diseases
Child terms with annotated genes: asbestosis (7); berylliosis (4); silicosis (11)
Evidence codes: IEA electronic annotation

Associated genes (8):
- cat.3.S (catalase, gene 3 S homeolog): marker via orthology, IEA based on CAT (Hsa)
- cat.2.L (catalase, gene 2 L homeolog): marker via orthology, IEA based on CAT (Hsa)
- ctss.L (cathepsin S L homeolog): marker via orthology, IEA based on CTSS (Hsa)
- cat.3.L (catalase, gene 3 L homeolog): marker via orthology, IEA based on CAT (Hsa)
- hspa1l.S (heat shock protein family A (Hsp70) member 1 like S homeolog): implicated via orthology, IEA based on HSPA1L (Hsa)
- cat.2.S (catalase, gene 2 S homeolog): marker via orthology, IEA based on CAT (Hsa)
- ctss.S (cathepsin S S homeolog): marker via orthology, IEA based on CTSS (Hsa)
- cat.L (catalase, gene 1 L homeolog): marker via orthology, IEA based on CAT (Hsa)

Further genes annotated to more specific terms (19):
ctla4.L, kif3a.S, tgfb1.L, ctla4.S, tgfb1.S, tnf.S, c3.S, hmox1.S, hmox1.L, chit1.S, ephx1.L, gstm1.S, tnf.L, tnc.L, tnc.S, ephx1.S, cyp2k4.4.L, kif3a.L, c3.L
